fertilization
Homo sapiens, miEAA, miRPathDB GO Biological process mature

microRNAs (4):
- hsa-miR-935
- hsa-miR-144-3p
- hsa-miR-205-5p
- hsa-miR-15b-5p
